Organism: Homo sapiens
Source: MSigDB 2026.2.Hs, BioCarta pathways

Members (17):
- CREBBP (CREB binding lysine acetyltransferase)
- DAXX (death domain associated protein)
- FAS (Fas cell surface death receptor)
- FASLG (Fas ligand)
- HRAS (HRas proto-oncogene, GTPase)
- PAX3 (paired box 3)
- PML (PML nuclear body scaffold)
- PRAM1 (PML-RARA regulated adaptor molecule 1)
- RARA (retinoic acid receptor alpha)
- RB1 (RB transcriptional corepressor 1)
- SIRT1 (sirtuin 1)
- SP100 (SP100 nuclear body protein)
- SUMO1 (small ubiquitin like modifier 1)
- TNF (tumor necrosis factor)
- TNFRSF1A (TNF receptor superfamily member 1A)
- TNFRSF1B (TNF receptor superfamily member 1B)
- TP53 (tumor protein p53)

Gene set: BIOCARTA_PML_PATHWAY
Regulation of transcriptional activity by PML. The PML nuclear bodies are ring-shaped nuclear substructures associated with the regulation of transcription, transformation, cell growth, and apoptosis and are characterized by the presence of the protein PML. The activities of PML as a tumor suppressor and apoptosis inducing factor are exerted through the numerous proteins it interacts with in the PML-nuclear bodies including the tumor suppressor p53. DNA damage induced activation of p53-dependent apoptosis requires PML. PML acts as a coactivator for p53 and increases acetylation of p53 by the transcriptional coactivator CBP. This acetylation of p53 is reversed by the deacetylase SirT1, the human homolog of the yeast gene Sir2, and this deacetylation opposes the transcriptional activation of p53. The tumor suppressor Rb also interacts with the PML nuclear body, increasing transcriptional repression of genes involved in cell cycle progression, suggesting that PML may affect cellular transformation through more than one mechanism. PML interacts directly with Ubc9, which modifies PML through the attachment of the ubiquitin-like peptide Sumo-1. Sumo-1 modification of PML is not necessary for the nuclear bodies to form, but may affect the recruitment of proteins that interact with PML. PML is involved in non-p53 mediated apoptotic pathways, such as DAXX-mediated apoptosis induced by Fas and TNF and regulates the transcriptional repressor activity of Daxx. The sequestration of Daxx by the PML nuclear bodies relieves the repression of other transcription factors like Pax3 by Daxx. Tumor suppression by PML may in general involve the formation of specific regulatory transcription complexes, including those with DAXX, p53 and CBP. Factors that affect the assembly of PML into the PML nuclear bodies affect the proliferation and transformation of cells. Viral early proteins can interact with PML to disrupt the nuclear bodies, allowing increased proliferation of cells and reduced apoptosis, good conditions for DNA virus infection. Another factor that disrupts the formation of PML nuclear bodies is a translocation between the PML and RAR-alpha genes found in acute promyelocytic leukemia (APL) patients. Binding of retinoic acid to the RAR-alpha steroid hormone receptor activates transcription of retinoic-acid responsive genes. The translocation found in APL patients creates two chimeric proteins, RARalpha-PML and PML-RARalpha. Retinoic acid given to APL patients causes the reappearance of nuclear bodies, and the reversal of cellular transformation, effecting a cure for these patients.
